# MP:0004088 abnormal sarcoplasmic reticulum morphology

Organism: Mus musculus
Source: Enrichr library MGI Mammalian Phenotype 2017
Set type: genes associated with a phenotype

Genes (11):
Aars1, Ank1, Camk2d, Casq1, Casq2, Obscn, Rapgef4, Ryr1, Ryr2, Srl, Trdn
